# HP_EXAGGERATED_STARTLE_RESPONSE

Organism: Homo sapiens
Source: MSigDB 2026.2.Hs, Human Phenotype Ontology

Exaggerated startle response. An exaggerated startle reaction in response to a sudden unexpected visual or acoustic stimulus, or a quick movement near the face. [https://orcid.org/0000-0002-0736-9199]

Members (37):
- MED16 (mediator complex subunit 16)
- BRAT1 (BRCA1 associated ATM activator 1)
- DDC (dopa decarboxylase)
- MED11 (mediator complex subunit 11)
- SOD1 (superoxide dismutase 1)
- ALDH3A2 (aldehyde dehydrogenase 3 family member A2)
- DNM1L (dynamin 1L)
- GRIA4 (glutamate ionotropic receptor AMPA type subunit 4)
- RNU5B-1 (RNA, U5B small nuclear 1)
- ASNS (asparagine synthetase (glutamine-hydrolyzing))
- FLRT1 (fibronectin leucine rich transmembrane protein 1)
- HEXB (hexosaminidase subunit beta)
- TSPYL1 (TSPY like 1)
- GLRA1 (glycine receptor alpha 1)
- CACNA1I (calcium voltage-gated channel subunit alpha1 I)
- GCSH (glycine cleavage system protein H)
- ARHGEF9 (Cdc42 guanine nucleotide exchange factor 9)
- FKTN (fukutin)
- GM2A (ganglioside GM2 activator)
- SLC6A5 (solute carrier family 6 member 5)
- HIKESHI (heat shock protein nuclear import factor hikeshi)
- MTHFS (methenyltetrahydrofolate synthetase)
- DENND5A (DENN domain containing 5A)
- GPHN (gephyrin)
- SLC6A9 (solute carrier family 6 member 9)
- PIGA (phosphatidylinositol glycan anchor biosynthesis class A)
- TNIK (TRAF2 and NCK interacting kinase)
- TEFM (transcription elongation factor, mitochondrial)
- KLC2 (kinesin light chain 2)
- HEXA (hexosaminidase subunit alpha)
- GLB1 (galactosidase beta 1)
- FTH1 (ferritin heavy chain 1)
- PURA (purine rich element binding protein A)
- PLAA (phospholipase A2 activating protein)
- ZMYM2 (zinc finger MYM-type containing 2)
- TRAK1 (trafficking kinesin protein 1)
- GLRB (glycine receptor beta)

Exact source: HP:0002267
